viable vegetative cell with normal cell shape
Schizosaccharomyces pombe, PomBase single-locus phenotype annotations

A cell morphology phenotype observed in the vegetative growth phase of the life cycle in which a cell has a normal shape and is viable.

Identifier: FYPO:0002104
Synonyms: viable cell with normal cell shape during vegetative growth
Parent terms: is a normal vegetative cell shape; is a viable vegetative cell

Genes whose perturbation gives this phenotype (44):
- aah1 (GPI-anchored glycosyl hydrolase family 13 protein): aah1delta (deletion, cell growth assay) PMID:40668835
- ags1 (cell wall alpha-1,3-glucan synthase Ags1): ags1-1 (nucleotide_mutation, Not assayed or wild type, microscopy) PMID:9689051
- aim29 (protein aim29): aim29+ (wild_type, Knockdown, microscopy) PMID:37162093
- asl1 (O-glucosyl hydrolase Asl1): asl1delta (deletion, microscopy) PMID:21849474
- brc1 (BRCT domain protein Brc1): brc1delta (deletion, microscopy) PMID:23697806
- ceo2 (inorganic diphosphatase): ceo2+ (wild_type, Knockdown, cell growth assay) PMID:37162093
- cig2 (G1/S-specific B-type cyclin Cig2): cig2delta (deletion, microscopy) PMID:7909513
- cul3 (cullin 3): cul3delta (deletion, microscopy) PMID:23697806
- dep1 (Rpd3L histone deacetylase complex subunit, Sds3-like family protein Dep1): dep1delta (deletion, microscopy) PMID:23697806
- dim1 (U4/U6-U5 snRNP complex subunit Dim1): dim1+ (wild_type, Overexpression, microscopy) PMID:9182666
- dis2 (type 1 serine/threonine-protein phosphatase catalytic subunit Dis2): dis2+ (wild_type, Overexpression, cell growth assay) PMID:7957097; dis2-T316A (amino_acid_mutation, Overexpression, cell growth assay) PMID:7957097
- ect1 (ethanolamine-phosphate cytidylyltransferase): ect1delta (deletion, microscopy) PMID:23697806
- ema19 (protein ema19): ema19+ (wild_type, Knockdown, microscopy) PMID:37162093
- gem1 (ERMES complex GTPase subunit Gem1): gem1delta (deletion, microscopy) PMID:23697806
- klp5 (kinesin-8 family plus-end directed microtubule motor Klp5): klp5delta (deletion, cell growth assay) PMID:11739790
- klp6 (kinesin-8 family plus-end directed microtubule motor Klp6): klp6delta (deletion, cell growth assay) PMID:11739790
- knd1 (cullin-associated NEDD8-dissociated protein 1): knd1delta (deletion, microscopy) PMID:23697806
- mad1 (mitotic spindle checkpoint protein Mad1): mad1delta (deletion, microscopy) PMID:23697806
- mcs4 (response regulator Mcs4): mcs4-13 (unknown, Not assayed or wild type, microscopy) PMID:2474475
- myo2 (myosin II heavy chain myo2): myo2-E1 (amino_acid_mutation, Not assayed or wild type, microscopy) PMID:10769212
- nak1 (PAK-like kinase Nak1): nak1-5A (amino_acid_mutation, Not assayed or wild type, microscopy) PMID:23394829
- nth1 (DNA endonuclease III): nth1delta (deletion, microscopy) PMID:23697806
- nup184 (nucleoporin Nup184): nup184delta (deletion, microscopy) PMID:23697806
- pop1 (cullin 1 adaptor protein Pop1): pop1delta (deletion, microscopy) PMID:23697806
- res2 (MBF transcription factor complex subunit Res2): mcs1-77 (unknown, Not assayed or wild type, microscopy) PMID:2474475
- rgf2 (RhoGEF for Rho1 Rgf2): rgf2delta (deletion, cell growth assay) PMID:19189958
- rhp18 (postreplication repair E3 ubiquitin-protein ligase): rhp18delta (deletion, microscopy) PMID:23697806
- rqh1 (RecQ type DNA helicase Rqh1): rqh1delta (deletion, microscopy) PMID:23697806
- rtn1 (reticulon Rtn1): rtn1delta (deletion, microscopy) PMID:23697806
- rum1 (CDK inhibitor Rum1): rum1delta (deletion, microscopy) PMID:23843946
- sds21 (serine/threonine protein phosphatase PP1 catalytic subunit Sds21): sds21-TPPR (amino_acid_insertion_and_deletion, Overexpression, cell growth assay) PMID:7957097
- smp1 (protein Smp1): smp1delta (deletion, microscopy) PMID:30925937
- smp2 (protein smp2): smp2delta (deletion, microscopy) PMID:30925937
- smp4 (protein Smp4): smp4delta (deletion, microscopy) PMID:30925937
- SPOM_SPBC30B4.09 (uncharacterized protein): SPBC30B4.09delta (deletion, microscopy) PMID:30925937
- SPOM_SPBPB2B2.16C (MFS family membrane transporter): SPBPB2B2.16cdelta (deletion, microscopy) PMID:23697806
- srs2 (UvrD subfamily ATP-dependent DNA helicase): srs2delta (deletion, microscopy) PMID:23697806
- ssu72 (RNA polymerase II CTD phosphatase Ssu72): ssu72delta (deletion, microscopy) PMID:23697806
- tea2 (kinesin family plus-end directed microtubule motor Tea2): tea2N-GFP-myo52C (fusion_or_chimera, Not assayed or wild type, microscopy) PMID:22137473
- tea4 (tip elongation aberrant protein Tea4): tea4delta (deletion, cell growth assay) PMID:15936270
- ubp4 (ubiquitin hydrolase Ubp4): ubp4delta (deletion, microscopy) PMID:26412298
- ubp5 (ubiquitin hydrolase Ubp5): ubp5delta (deletion, microscopy) PMID:26412298
- ubp9 (ubiquitin hydrolase Ubp9): ubp9delta (deletion, microscopy) PMID:26412298
- wbp4 (WW domain-binding protein 4): wbp4delta (deletion, microscopy) PMID:23697806
